# eye photoreceptor cell development (GO:0042462)

Organism: Mus musculus
Source: miEAA, GO Annotations indirect mature

microRNAs (84):
mmu-miR-181a-5p, mmu-miR-466m-3p, mmu-miR-342-3p, mmu-miR-362-3p, mmu-miR-466o-3p, mmu-miR-511-3p, mmu-miR-759, mmu-miR-93-5p, mmu-miR-466a-5p, mmu-miR-3060-3p, mmu-miR-466i-3p, mmu-miR-1191a, mmu-miR-1894-5p, mmu-miR-466d-5p, mmu-miR-499-5p, mmu-miR-15a-5p, mmu-miR-466i-5p, mmu-miR-709, mmu-miR-466c-3p, mmu-miR-150-5p, mmu-miR-31-5p, mmu-miR-539-3p, mmu-miR-136-5p, mmu-miR-3473a, mmu-miR-126a-3p,
mmu-miR-466e-5p, mmu-miR-149-5p, mmu-miR-16-5p, mmu-miR-29b-3p, mmu-miR-216b-5p, mmu-miR-20a-5p, mmu-miR-466l-5p, mmu-miR-188-3p, mmu-miR-882, mmu-miR-291a-3p, mmu-miR-1195, mmu-miR-3970, mmu-miR-3059-5p, mmu-miR-876-5p, mmu-miR-297a-5p, mmu-miR-466b-3p, mmu-miR-381-3p, mmu-miR-329-3p, mmu-miR-340-5p, mmu-miR-298-5p, mmu-miR-297c-5p, mmu-miR-466p-3p, mmu-miR-106a-5p, mmu-miR-26a-5p, mmu-miR-294-5p,
mmu-miR-7a-5p, mmu-miR-34b-5p, mmu-miR-345-5p, mmu-miR-3057-3p, mmu-miR-1187, mmu-miR-3082-5p, mmu-miR-17-3p, mmu-miR-20b-5p, mmu-miR-5135, mmu-miR-466k, mmu-miR-3089-5p, mmu-miR-466p-5p, mmu-miR-881-3p, mmu-miR-218-5p, mmu-miR-139-5p, mmu-miR-1930-5p, mmu-miR-295-5p, mmu-miR-17-5p, mmu-miR-376c-3p, mmu-miR-30e-5p, mmu-miR-146a-5p, mmu-miR-1199-5p, mmu-miR-377-3p, mmu-miR-207, mmu-miR-804,
mmu-miR-1198-5p, mmu-let-7b-5p, mmu-miR-343, mmu-miR-363-5p, mmu-miR-9-5p, mmu-miR-466f-3p, mmu-miR-297b-5p, mmu-miR-1b-5p, mmu-miR-185-5p
